Organism: Mus musculus
Source: MSigDB 2026.2.Mm, GO biological process

Members (116):
- Ackr1 (atypical chemokine receptor 1)
- Adam17 (a disintegrin and metallopeptidase domain 17)
- Adcyap1 (adenylate cyclase activating polypeptide 1)
- Adipoq (adiponectin, C1Q and collagen domain containing)
- Adora2b (adenosine A2b receptor)
- Ager (advanced glycosylation end product-specific receptor)
- AI182371 (expressed sequence AI182371)
- Aif1 (allograft inflammatory factor 1)
- Aire (autoimmune regulator)
- Alox8 (arachidonate 8-lipoxygenase)
- Apod (apolipoprotein D)
- App (amyloid beta precursor protein)
- Arg2 (arginase type II)
- C1qtnf3 (C1q and tumor necrosis factor related protein 3)
- Camp (cathelicidin antimicrobial peptide)
- Card9 (caspase recruitment domain family, member 9)
- Ccl5 (C-C motif chemokine ligand 5)
- Ccn1 (cellular communication network factor 1)
- Cd24a (CD24a antigen)
- Cd74 (CD74 antigen (invariant polypeptide of major histocompatibility complex, class II antigen-associated))
- Cd84 (CD84 antigen)
- Chia1 (chitinase, acidic 1)
- Chil3 (chitinase-like 3)
- Chil4 (chitinase-like 4)
- Chil5 (chitinase-like 5)
- Chil6 (chitinase-like 6)
- Clec7a (C-type lectin domain family 7, member a)
- Csf1r (colony stimulating factor 1 receptor)
- Cxcl5 (C-X-C motif chemokine ligand 5)
- Defb25 (defensin beta 25)
- Dhx35 (DEAH-box helicase 35)
- Egr1 (early growth response 1)
- Eif2ak2 (eukaryotic translation initiation factor 2-alpha kinase 2)
- Elane (elastase, neutrophil expressed)
- Epha2 (Eph receptor A2)
- Erbin (Erbb2 interacting protein)
- F2rl1 (F2R like trypsin receptor 1)
- Ffar2 (free fatty acid receptor 2)
- Ffar3 (free fatty acid receptor 3)
- Foxp1 (forkhead box P1)
- Gstp1 (glutathione S-transferase, pi 1)
- Gstp2 (glutathione S-transferase, pi 2)
- Gstp3 (glutathione S-transferase pi 3)
- Havcr2 (hepatitis A virus cellular receptor 2)
- Hc (hemolytic complement)
- Hdac1 (histone deacetylase 1)
- Hmgb1 (high mobility group box 1)
- Ifng (interferon gamma)
- Il17a (interleukin 17A)
- Il17f (interleukin 17F)
- Il17ra (interleukin 17 receptor A)
- Il18 (interleukin 18)
- Il1b (interleukin 1 beta)
- Il1rl1 (interleukin 1 receptor-like 1)
- Il33 (interleukin 33)
- Il4 (interleukin 4)
- Il4ra (interleukin 4 receptor, alpha)
- Il6 (interleukin 6)
- Il6ra (interleukin 6 receptor, alpha)
- Il7 (interleukin 7)
- Kcnn4 (potassium intermediate/small conductance calcium-activated channel, subfamily N, member 4)
- Klf4 (Kruppel-like transcription factor 4 (gut))
- Lbp (lipopolysaccharide binding protein)
- Lgals9 (lectin, galactose binding, soluble 9)
- Lpl (lipoprotein lipase)
- Lrp1 (low density lipoprotein receptor-related protein 1)
- Map2k5 (mitogen-activated protein kinase kinase 5)
- Mapk9 (mitogen-activated protein kinase 9)
- Mavs (mitochondrial antiviral signaling protein)
- Mbp (myelin basic protein)
- Mcoln2 (mucolipin 2)
- Mefv (Mediterranean fever)
- Mif (macrophage migration inhibitory factor (glycosylation-inhibiting factor))
- Mpl (Mpl proto-oncogene, thrombopoietin receptor)
- Mrgprb2 (MAS-related GPR, member B2)
- Mul1 (mitochondrial ubiquitin ligase activator of NFKB 1)
- Myd88 (myeloid differentiation primary response gene 88)
- Nod2 (nucleotide-binding oligomerization domain containing 2)
- Nr1h4 (nuclear receptor subfamily 1, group H, member 4)
- Oas1a (2'-5' oligoadenylate synthetase 1A)
- Oas1c (2'-5' oligoadenylate synthetase 1C)
- Oas1d (2'-5' oligoadenylate synthetase 1D)
- Oas1e (2'-5' oligoadenylate synthetase 1E)
- Oas1f (2'-5' oligoadenylate synthetase 1F)
- Oas1h (2'-5' oligoadenylate synthetase 1H)
- Oas3 (2'-5' oligoadenylate synthetase 3)
- P2ry2 (purinergic receptor P2Y, G-protein coupled 2)
- Postn (periostin, osteoblast specific factor)
- Pycard (PYD and CARD domain containing)
- Ripk2 (receptor (TNFRSF)-interacting serine-threonine kinase 2)
- Selenok (selenoprotein K)
- Sigirr (single immunoglobulin and toll-interleukin 1 receptor (TIR) domain)
- Sirpa (signal-regulatory protein alpha)
- Slc37a4 (solute carrier family 37 (glucose-6-phosphate transporter), member 4)
- Snai2 (snail family zinc finger 2)
- Socs5 (suppressor of cytokine signaling 5)
- Suz12 (SUZ12 polycomb repressive complex 2 subunit)
- Syk (spleen tyrosine kinase)
- Tgfb1 (transforming growth factor, beta 1)
- Ticam1 (TIR domain containing adaptor molecule 1)
- Ticam2 (TIR domain containing adaptor molecule 2)
- Tirap (toll-interleukin 1 receptor (TIR) domain-containing adaptor protein)
- Tlr2 (toll-like receptor 2)
- Tlr3 (toll-like receptor 3)
- Tlr4 (toll-like receptor 4)
- Tlr7 (toll-like receptor 7)
- Tlr9 (toll-like receptor 9)
- Tnf (tumor necrosis factor)
- Tnfsf4 (tumor necrosis factor (ligand) superfamily, member 4)
- Trem2 (triggering receptor expressed on myeloid cells 2)
- Trim32 (tripartite motif-containing 32)
- Trpv4 (transient receptor potential cation channel, subfamily V, member 4)
- Tslp (thymic stromal lymphopoietin)
- Twist1 (twist basic helix-loop-helix transcription factor 1)
- Wnt5a (WNT family member 5A)
- Zfpm1 (zinc finger protein, multitype 1)

Gene set: GOBP_CHEMOKINE_PRODUCTION
chemokine production
Exact source: GO:0032602
